G protein activity
Rattus norvegicus, Gene Ontology annotations

A molecular function regulator that cycles between active GTP-bound and inactive GDP-bound states. In its active state, binds to a variety of effector proteins to regulate cellular processes. Intrinsic GTPase activity returns the G protein to its GDP-bound state. The return to the GDP-bound state can be accelerated by the action of a GTPase-activating protein (GAP).

Identifier: GO:0003925
Synonyms: signaling G protein activity
Parent terms: is a GTPase activity; is a molecular function regulator activity
Aspect: molecular function
Evidence codes: IBA biological aspect of ancestor; IDA direct assay; IEA electronic annotation; IMP mutant phenotype; ISO sequence orthology; ISS sequence or structural similarity

Genes annotated directly (10):
- Adrb3 (adrenoceptor beta 3): enables, IDA PMID:10207024; IEA; ISO
- Arl2 (ARF like GTPase 2): enables, ISS
- Arl3 (ARF like GTPase 3): enables, ISS
- Gna12 (G protein subunit alpha 12): enables, ISS; IBA; IEA; ISO
- Gna13 (G protein subunit alpha 13): enables, ISS; IBA; ISO
- Gnao1 (G protein subunit alpha o1): enables, IDA PMID:9407094; ISS; IBA; ISO
- Gnaq (G protein subunit alpha q): enables, IEA; IBA; ISO
- Gnat2 (G protein subunit alpha transducin 2): enables, IBA; IEA; ISO
- Rab27b (RAB27B, member RAS oncogene family): enables, IMP PMID:21775604; IEA
- Rab3c (RAB3C, member RAS oncogene family): enables, IEA; ISS

Genes annotated directly: enables, IEA (50):
- Cdc42 (cell division cycle 42)
- ENSRNOG00000066330
- Eras (ES cell expressed Ras)
- Hras (HRas proto-oncogene, GTPase)
- Hrasl1 (HRas proto-oncogene, GTPase like 1)
- Ift27 (intraflagellar transport 27)
- Kras (KRAS proto-oncogene, GTPase)
- Mras (muscle RAS oncogene homolog)
- Nras (NRAS proto-oncogene, GTPase)
- Rab12 (RAB12, member RAS oncogene family)
- Rab19 (RAB19, member RAS oncogene family)
- Rab20 (RAB20, member RAS oncogene family)
- Rab32 (RAB32, member RAS oncogene family)
- Rab36 (RAB36, member RAS oncogene family)
- Rab40b (Rab40b, member RAS oncogene family)
- Rab42 (RAB42, member RAS oncogene family)
- Rab8b (RAB8B, member RAS oncogene family)
- Rabl6 (RAB, member RAS oncogene family-like 6)
- Rac2 (Rac family small GTPase 2)
- Rac3 (Rac family small GTPase 3)
- Rala (RAS like proto-oncogene A)
- Ralb (RAS like proto-oncogene B)
- Rap2b (RAP2B, member of RAS oncogene family)
- Rap2c (RAP2C, member of RAS oncogene family)
- Rasef (RAS and EF hand domain containing)
- Rasl10a (RAS-like, family 10, member A)
- Rasl11a (RAS-like family 11 member A)
- Rasl11b (RAS-like family 11 member B)
- Rasl12 (RAS-like, family 12)
- Rerg (RAS-like, estrogen-regulated, growth-inhibitor)
- Rergl (RERG like)
- Rhoal1 (ras homolog family member A like 1)
- Rhob (ras homolog family member B)
- Rhobtb1 (Rho-related BTB domain containing 1)
- Rhobtb2 (Rho-related BTB domain containing 2)
- Rhoc (ras homolog family member C)
- Rhod (ras homolog family member D)
- Rhof (ras homolog family member F, filopodia associated)
- Rhog (ras homolog family member G)
- Rhoh (ras homolog family member H)
- Rhoj (ras homolog family member J)
- Rhoq (ras homolog family member Q)
- Rhou (ras homolog family member U)
- Rhov (ras homolog family member V)
- Rit1 (Ras-like without CAAX 1)
- Rit2 (Ras-like without CAAX 2)
- Rnd1 (Rho family GTPase 1)
- Rnd2 (Rho family GTPase 2)
- Rnd3 (Rho family GTPase 3)
- Rras (RAS related)

Genes annotated directly: enables, IEA; ISS; ISO (29):
- Rab35 (RAB35, member RAS oncogene family)
- Rab34 (RAB34, member RAS oncogene family)
- Rab8a (RAB8A, member RAS oncogene family)
- Rab4b (RAB4B, member RAS oncogene family)
- Rab5a (RAB5A, member RAS oncogene family)
- Rab1b (RAB1B, member RAS oncogene family)
- Rab10 (RAB10, member RAS oncogene family)
- Rab21 (RAB21, member RAS oncogene family)
- Rab27a (RAB27A, member RAS oncogene family)
- Rab29 (RAB29, member RAS oncogene family)
- Rab31 (RAB31, member RAS oncogene family)
- Rab11b (RAB11B, member RAS oncogene family)
- Rab43 (RAB43, member RAS oncogene family)
- Rab3a (RAB3A, member RAS oncogene family)
- Rab3d (RAB3D, member RAS oncogene family)
- Rab4a (RAB4A, member RAS oncogene family)
- Sar1b (secretion associated, Ras related GTPase 1B)
- Rab6a (RAB6A, member RAS oncogene family)
- Rab9a (RAB9A, member RAS oncogene family)
- Rab18 (RAB18, member RAS oncogene family)
- Rab2a (RAB2A, member RAS oncogene family)
- Rab13 (RAB13, member RAS oncogene family)
- Rab14 (RAB14, member RAS oncogene family)
- Arf6 (ARF GTPase 6)
- Rab3b (RAB3B, member RAS oncogene family)
- Rab5al1 (Rab5a, member RAS oncogene family-like 1)
- Rab1a (RAB1A, member RAS oncogene family)
- Rab28 (RAB28, member RAS oncogene family)
- Rab26 (RAB26, member RAS oncogene family)

Genes annotated directly: enables, IBA (15):
- Gnai3 (G protein subunit alpha i3)
- Gnat3 (G protein subunit alpha transducin 3)
- Gng8 (G protein subunit gamma 8)
- Gng14 (G protein subunit gamma 14)
- Gna15 (G protein subunit alpha 15)
- Gnaz (G protein subunit alpha z)
- Gngt1 (G protein subunit gamma transducin 1)
- Gng3 (G protein subunit gamma 3)
- Gng11 (G protein subunit gamma 11)
- Gnai2 (G protein subunit alpha i2)
- Gng5 (G protein subunit gamma 5)
- Gnat1 (G protein subunit alpha transducin 1)
- Gna14 (G protein subunit alpha 14)
- Gng4 (G protein subunit gamma 4)
- Gng7 (G protein subunit gamma 7)

Genes annotated directly: enables, ISO (5):
- Gbp1 (guanylate binding protein 1)
- Irgm (immunity-related GTPase M)
- Rab25 (RAB25, member RAS oncogene family)
- Rab7b (Rab7b, member RAS oncogene family)
- Ran (RAN, member RAS oncogene family)

Genes annotated directly: enables, IEA; ISO (32):
- Arf1 (ARF GTPase 1)
- Arl8b (ARF like GTPase 8B)
- Cracr2a (calcium release activated channel regulator 2A)
- Mxd3 (Max dimerization protein 3)
- Rab11a (RAB11a, member RAS oncogene family)
- Rab15 (RAB15, member RAS oncogene family)
- Rab17 (RAB17, member RAS oncogene family)
- Rab22a (RAB22A, member RAS oncogene family)
- Rab23 (RAB23, member RAS oncogene family)
- Rab24 (RAB24, member RAS oncogene family)
- Rab2b (RAB2B, member RAS oncogene family)
- Rab30 (RAB30, member RAS oncogene family)
- Rab33a (RAB33A, member RAS oncogene family)
- Rab33b (RAB33B, member RAS oncogene family)
- Rab37 (RAB37, member RAS oncogene family)
- Rab38 (RAB38, member RAS oncogene family)
- Rab39a (RAB39A, member RAS oncogene family)
- Rab40c (Rab40c, member RAS oncogene family)
- Rab44 (RAB44, member RAS oncogene family)
- Rab5b (RAB5B, member RAS oncogene family)
- Rab5c (RAB5C, member RAS oncogene family)
- Rab6b (RAB6B, member RAS oncogene family)
- Rab7a (RAB7A, member RAS oncogene family)
- Rab9b (RAB9B, member RAS oncogene family)
- Rabl2 (RAB, member of RAS oncogene family like 2)
- Rabl3 (RAB, member of RAS oncogene family-like 3)
- Rac1 (Rac family small GTPase 1)
- Rap1a (RAP1A, member of RAS oncogene family)
- Rap1b (RAP1B, member of RAS oncogene family)
- Rap2a (RAP2A, member of RAS oncogene family)
- Rhoa (ras homolog family member A)
- Sar1a (secretion associated, Ras related GTPase 1A)

Genes annotated directly: enables, IBA; ISO (4):
- Gna11 (G protein subunit alpha 11)
- Gnas (GNAS complex locus)
- Gnal (G protein subunit alpha L)
- Gnai1 (G protein subunit alpha i1)
